Gene set: Chromosome 7 monosomy
Species: Homo sapiens
Database: Enrichr library Rare Diseases GeneRIF ARCHS4 Predictions
Set type: genes associated with a disease
Resource: https://www.ncbi.nlm.nih.gov/gene/about-generif

Genes (200):
ADAR, AFF4, AGO2, AHCTF1, AKAP11, AKAP13, ALMS1, ANKRD17, AP000769.1, APAF1, APC, ARHGAP21, ARHGAP35, ARHGEF12, ARID1A, ATM, ATP11B, ATXN7, BACH1, BICRAL, BIRC6, BLTP1, BMPR2, BOD1L1, BRAF,
CEP170, CEP350, CFLAR, CHD2, CKAP5, CLASP1, CNOT1, CREBBP, DDX17, DDX6, DENND5A, DICER1, DIP2B, DMXL1, DMXL2, DST, DYNC1H1, DYRK1A, EHMT1, EIF2AK2, EIF4G2, EP300, EP400, EPG5, ERBIN,
FAM13B, FOXK1, FRY, FRYL, GAB2, GATAD2B, GSK3B, GTF2I, GTF2IP4, HAPSTR1, HECTD4, HELZ, HERC1, HERC2, HIPK1, HIVEP1, HIVEP2, HNRNPU, HTT, HUWE1, IGF2R, JMJD1C, KAT6A, KDM2A, KDM3B,
KDM7A, KMT2A, KMT2C, LMTK2, LNPEP, LRRC37A4P, LYST, MACF1, MAP3K2, MARF1, MECP2, MED13, MED13L, MGA, MTCL2, MTMR3, MYCBP2, NBPF10, NF1, NFAT5, NIN, NIPBL, NOTCH2, NR2C2, NSD1,
NUFIP2, NUMA1, NUP98, OGFRL1, OSBPL8, PCM1, PCNX1, PDS5A, PHF12, PHF2, PHF21A, PICALM, PIK3CA, PIKFYVE, PJA2, POGZ, PPM1A, PRDM2, PRPF8, PRR14L, PRRC2B, RABGAP1, RALGAPB, RANBP2, RBM33,
RBM5, RELCH, RERE, RESF1, REV3L, RICTOR, RNF169, RNF213, ROCK1, RP11-274B21.2, SACS, SCAF8, SECISBP2L, SETD2, SF3B1, SFPQ, SLC12A6, SLK, SMARCA2, SMARCC2, SMCHD1, SMG1, SMG1P1, SMG7, SNX13,
SORL1, SOS2, SP1, SP3, SPAG9, SPEN, SPG11, SPTAN1, SRCAP, SRRM2, SSH2, STRN, SYNE2, TAF1, TANC2, TAOK1, TASOR2, TCF20, TET3, TMEM131, TNKS2, TRAPPC10, TRIO, TRIP12, TRRAP,
UBN2, UBR3, UBR4, UBR5, UBXN7, USF3, USP24, USP25, USP34, UTRN, VPS13B, VPS13C, VPS13D, WDFY3, WDR26, WNK1, XRN1, YLPM1, ZBTB37, ZC3H11A, ZEB2, ZMIZ1, ZNF407, ZNF592, ZNF609
